NOTO (notochord homeobox)
Homo sapiens, ChEA3 tissue library, prostate

Content: genes co-expressed with the factor in samples of this tissue

Co-expressed genes (300):
KCNT1, MSANTD1, RP11-305B6.1, XXBAC-B33L19.15, IGBP1P4, CFAP73, RP11-1012A1.4, NMRK2, SDR42E1P5, IGKV1D-42, RP5-828K20.1, AC020983.5, MYADML, CDC42P2, GDI2P1, GNAQP1, RP1-99E18.2, RP11-386M24.4, COX20P1, RPL6P27, HSPA8P18, CD177P1, TENT5D, YWHAZP3, RPL12P17,
ZNF807P, PPP1R42, POM121L14P, SPMAP2L, ANAPC1P1, MLC1, GNGT2, INTS6P1, SETP5, SPMIP8, RP11-729L2.2, CTRB2, C19orf48P, RP4-701O16.5, PLD4, RPS11P5, RPL14P1, CTD-3148I10.9, RP11-545A16.3, RP4-814D15.1, RPL13AP25, PNLIP, RP11-927P21.7, ZNRF2P1, MTCO1P22,
PDCD6IPP2, RP11-47F1.1, PDILT, HVCN1, FLG2, AC009961.2, RND2, RP11-347C12.3, NEK2P4, RWDD4P1, C8orf44-SGK3, CRPPA, SCN2B, VSIG4, CLIC4P1, SCN4B, TMSB4XP4, AL358113.1, CTD-2006C1.13, TLR7, ENPP7P12, AL049829.1, EXD1, MSS51, PHB1P19,
PCDHGB6, TMEM105, RP11-345J4.3, RLIMP2, AQP6, PIGY, RP11-177B4.1, FCRL2, CRX, SAMD3, ZNF843, LRRN4CL, TMED10P1, RP5-994D16.11, GOLGA6L17P, RP11-809N15.3, CD69, RP1-4G17.5, ZNF322P1, MIR1915HG, TMEM239, CTF1, FUT9, PKDREJ, RABGGTB,
TMPRSS12, GLDN, RP11-340I6.6, CALM2P2, PRAM1, PDGFRL, SCNM1, SHLD2P3, RP11-20I23.1, RP11-490H24.5, SCN3B, TMEM255A, LILRA2, FPR1, ANKRD45, HMGB1P39, ENAM, RP4-575N6.2, CHEK2, NANOG, RP11-382D8.5, LINC00933, RP11-597G23.1, PTGIR, ATP1B4,
RP11-302B13.1, DEPDC4, ACTG1P9, CD300A, SLC2A14, RP5-859M6.1, ICAM4, ZIM3, OTOA, RP11-52B19.10, SPATA4, CH17-385C13.2, AC012454.4, CA14, DMC1, GAL3ST4, SPRR2E, GATM, LRRC71, TMEM107, ZNF763, USP27X, AC093616.4, RTEL1P1, C19orf44,
TMCO2, MPP4, RP11-1348G14.1, MTF1, POU5F1P4, CALCA, RP11-99A14.1, NIM1K, SCAND3, Z97634.3, ZNF157, PM20D1, DIRC3, RP11-216N14.5, UBE2D3P3, CTC1, MPLKIP, RP11-483G21.3, SNHG32, LENEP, RP5-849H19.2, DUSP19, FOXI3, ZNF396, PSTPIP1,
TRO, C2orf80, RP11-235D19.2, APOBR, KRT17P5, RP1-217P22.2, CH17-270A2.2, RP11-430H12.2, UBE2L5, CTC-539A10.7, RP11-701H24.9, AC242988.1, C2CD4D, DHODH, CFAP45, STMND1, PPP1R16B, HSPD1P6, GAPDHP32, RP4-728D4.3, GBA1LP, RP11-475E11.2, DBIL5P2, ALX3, FABP2,
GS1-304P7.1, CSKMT, RP11-759F5.1, TSACC, AL360294.1, KRT17P7, THEM5, GRK5, MROH7-TTC4, CCNB3P1, PRSS2, RP11-82K18.2, VSIG8, TERB1, INHBE, RP11-462B18.1, AL365181.1, RP11-209M4.1, LINGO4, RBMX, CCL3L3, ESR2, TAMM41, ZNF326, WNT9B,
GVQW1, ZNF564, AC243756.1, SH2D2A, AC004953.1, CAPN9, SLAMF8, RP11-531F16.3, UBXN11, RP11-346I3.2, RP11-216N14.7, RP11-458I7.1, PINLYP, CXXC1P1, KIF19, RP11-569G9.7, DNAH10OS, PEAR1, JKAMP, CTD-2547L16.3, VRTN, AK7, GSDMA, FAM76A, TMPRSS11BNL,
DPF1, ARHGEF11, KRT18P59, ZNF208, NOP58, NYAP2, RP11-101O6.2, DDX11L16, HES7, RFTN2, AIM2, CCAR1, XCR1, GRM6, FCER1A, ENPP7P8, LRRC36, RPL39P6, CDK15, GNAT2, BCAS2P1, SLIRP-OT1, RP11-497H16.8, MTMR8, VHLL,
SPON1, JHY, SHE, WAS, SDHDP6, OAZ3, RP11-58E21.1, CYCSP52, NTRK1, SACK1E, AL365202.1, CYP3A43, RP11-124D2.7, SNTN, HORMAD1, DUSP28, TIPE2, MIOX, UTS2, NPM1P39, TNFSF11, RP11-134F2.8, SNHG28, EIF2S2P5, SDHAF4
